Organism: Homo sapiens
Source: DisGeNET, all sources
Class: Disease or Syndrome

Score 0.1 to 0.3 (247):
GRN, MECP2, PPP2R2B, PSEN1, SNCA, ARX, ACO2, AMPD2, APOE, APP, RERE, ALDH7A1, ATRX, KIF1A, BRAF, CACNA1E, CDC42, CLCN4, DDB2, DGUOK, DKC1, DYRK1A, EIF4G1, ELN, EMX2,
ERCC1, ERCC2, ERCC3, ERCC4, ERCC5, ERCC6, FGFR1, FOXG1, FMR1, GABRD, B4GALNT1, GBA1, GNAQ, GRIA4, GTF2E2, GTF2I, HSD17B10, HTT, HIC1, HRAS, KRAS, LIMK1, LMNB1, KMT2A, MT-ATP6,
MT-CO1, MT-CO2, MT-CO3, MT-ND1, MT-ND4, MT-ND5, MT-ND6, MTRR, MT-TF, MT-TH, MT-TL1, MT-TQ, MT-TS1, MT-TS2, MT-TT, MT-TW, MUC1, MVK, MYO7A, NDP, NOTCH3, OPHN1, PAFAH1B1, PRDX1, PARN,
PEX7, PIGA, MAP2K1, MAP2K2, PRNP, PSEN2, ALDH18A1, RAD21, RAP1A, RAP1B, RFC2, RPS6KA3, ATXN2, SHH, SIX3, SKI, SLC2A3, SORL1, SPG7, CDKL5, STXBP1, TBCD, HNF1B, TERT, TYROBP,
UBE3A, UBTF, USH2A, KDM6A, VARS1, CLIP2, WFS1, XPA, XPC, YWHAE, RNF113A, KMT2D, SMC1A, TRRAP, CNTNAP1, KCNAB2, IKBKG, CASK, ST3GAL5, SQSTM1, AP1S2, BAZ1B, SMC3, CTDP1, AP4M1,
LARGE1, ZNHIT3, PLAA, NRXN1, PIGL, MPDU1, GABBR2, GTF2IRD1, FRMPD4, USH1C, BCAP31, SLC25A15, ABCA7, TOMM40, SLC9A6, CIB2, POMT1, AP4B1, PLK4, CLP1, POLR3A, AP4S1, PLPBP, EXOSC8, DOLK,
NTNG1, TRAK1, RAB3GAP1, RAB18, POGZ, RHOBTB2, VPS13A, CAMTA1, BICD2, DNAJC13, SPECC1L, ATP13A2, AP4E1, PIGN, RAB3GAP2, CIZ1, NIPBL, WHRN, MMACHC, CHMP2B, SETBP1, CNTNAP2, GIGYF2, TINF2, TBL2,
TUBGCP4, GPKOW, MMADHC, TBK1, PYCR2, GMPPB, POMT2, TRAPPC12, OTUD6B, RTEL1, TREM2, TMCO1, NDE1, VPS13C, RNF125, TMEM70, RMND1, DARS2, SETD5, SLC35C1, SLC39A4, PIGV, IARS2, POLR3B, VPS35,
HDAC8, KMT2E, KLHL7, TWNK, SNX14, JPH3, KCNT1, ALS2, GBA2, EPG5, PRUNE1, GUF1, PRDM16, CDH23, SLC39A8, ACD, PCDH15, FKRP, FA2H, SLC52A2, ALG13, PDZD7, PGAP1, SPG11, TRAPPC9,
ADGRV1, TUBGCP6, RFT1, MARS2, PIGS, SLC52A3, NUS1, LRRK2, TRAPPC6B, USH1G, TBC1D20, GLYCTK, MPLKIP, B3GLCT, ASXL1, PHACTR1, SLC13A5, NEXMIF, LIPT2, GTF2H5, CISD2, OCLN

Score below 0.1, mostly text-mined (24):
- CSF2 (colony stimulating factor 2)
- LAMC2 (laminin subunit gamma 2)
- BDNF (brain derived neurotrophic factor)
- TARDBP (TAR DNA binding protein)
- ALB (albumin)
- ASPA (aspartoacylase)
- DMD (dystrophin)
- FGG (fibrinogen gamma chain)
- FYN (FYN proto-oncogene, Src family tyrosine kinase)
- IGFBP2 (insulin like growth factor binding protein 2)
- MAPT (microtubule associated protein tau)
- PLP1 (proteolipid protein 1)
- PTHLH (parathyroid hormone like hormone)
- BRD2 (bromodomain containing 2)
- SYP (synaptophysin)
- TBP (TATA-box binding protein)
- BEST1 (bestrophin 1)
- CXCL13 (C-X-C motif chemokine ligand 13)
- TNFSF13B (TNF superfamily member 13b)
- SYNM (synemin)
- PRDX5 (peroxiredoxin 5)
- PIK3R4 (phosphoinositide-3-kinase regulatory subunit 4)
- PDXP (pyridoxal phosphatase)
- MCIDAS (multiciliate differentiation and DNA synthesis associated cell cycle protein)

Disease: Cerebral cortical atrophy
UMLS: C4551583
